GSK2801
Homo sapiens, Probes & Drugs

Targets (6):
- BAZ2A (bromodomain adjacent to zinc finger domain 2A): inhibitor, antagonist; biochemical pActivity 6.59; cellular pActivity 5.5
- BAZ2B (bromodomain adjacent to zinc finger domain 2B): binding agent, antagonist; biochemical pActivity 6.87; cellular pActivity 5.97
- BRD9 (bromodomain containing 9): biochemical pActivity 5.92
- TAF1L (TATA-box binding protein associated factor 1 like): biochemical pActivity 5.5
- TRIM24 (tripartite motif containing 24): biochemical pActivity 4.34
- TRIM33 (tripartite motif containing 33): biochemical pActivity 4.29
